# negative regulation of calcium ion-dependent exocytosis

Organism: Macaca mulatta
Source: Gene Ontology annotations
Aspect: biological process
Evidence codes: IBA biological aspect of ancestor; IEA electronic annotation

Any process that stops, prevents, or reduces the frequency, rate or extent of calcium ion-dependent exocytosis.

Genes annotated directly (2):
- CBARP (CACN subunit beta associated regulatory protein): involved in, IBA; IEA
- STXBP3 (syntaxin binding protein 3): involved in, IEA

Identifier: GO:0045955
Synonyms: down regulation of calcium ion-dependent exocytosis; down-regulation of calcium ion-dependent exocytosis; downregulation of calcium ion-dependent exocytosis
Parent terms: is a regulation of calcium ion-dependent exocytosis; is a negative regulation of regulated secretory pathway
Regulates: negatively regulates calcium-ion regulated exocytosis
